microRNA set: adenylate cyclase-activating adrenergic receptor signaling pathway (GO:0071880)
Species: Homo sapiens
Database: miEAA, GO Annotations indirect mature

microRNAs (160):
hsa-miR-4685-3p, hsa-miR-1246, hsa-miR-6827-5p, hsa-miR-4508, hsa-miR-33b-5p, hsa-miR-1277-5p, hsa-miR-6798-5p, hsa-miR-6870-5p, hsa-miR-3189-3p, hsa-miR-939-5p, hsa-miR-10b-5p, hsa-miR-186-3p, hsa-miR-331-3p, hsa-miR-4659b-3p, hsa-miR-431-5p, hsa-miR-98-5p, hsa-miR-3944-5p, hsa-miR-4723-5p, hsa-miR-4659a-3p, hsa-miR-6722-3p, hsa-miR-4720-5p, hsa-miR-6866-3p, hsa-miR-195-5p, hsa-miR-615-3p, hsa-miR-7113-3p,
hsa-miR-181b-5p, hsa-miR-548aj-5p, hsa-miR-4756-3p, hsa-miR-9-5p, hsa-miR-922, hsa-miR-29b-2-5p, hsa-miR-19a-3p, hsa-miR-214-3p, hsa-miR-149-5p, hsa-miR-141-5p, hsa-miR-361-3p, hsa-miR-193b-3p, hsa-miR-5004-5p, hsa-miR-484, hsa-miR-181c-5p, hsa-miR-6734-3p, hsa-miR-7154-3p, hsa-miR-16-5p, hsa-miR-6836-5p, hsa-miR-6763-5p, hsa-miR-143-5p, hsa-miR-10a-5p, hsa-miR-4469, hsa-miR-607, hsa-miR-3150a-3p,
hsa-miR-4286, hsa-miR-339-5p, hsa-miR-6509-3p, hsa-miR-497-5p, hsa-miR-504-5p, hsa-miR-3910, hsa-miR-6748-3p, hsa-miR-6889-5p, hsa-miR-2113, hsa-miR-6852-3p, hsa-miR-4716-3p, hsa-miR-8076, hsa-miR-99a-5p, hsa-miR-6825-5p, hsa-miR-3183, hsa-miR-7111-3p, hsa-miR-8066, hsa-miR-424-5p, hsa-miR-5011-5p, hsa-miR-6792-3p, hsa-let-7d-5p, hsa-miR-4667-5p, hsa-miR-26b-5p, hsa-miR-3909, hsa-miR-3714,
hsa-miR-3124-3p, hsa-miR-5047, hsa-miR-548x-5p, hsa-miR-190a-3p, hsa-miR-8485, hsa-miR-4291, hsa-miR-6132, hsa-miR-3177-3p, hsa-miR-4700-5p, hsa-miR-3175, hsa-miR-6516-5p, hsa-miR-4448, hsa-miR-7152-3p, hsa-miR-654-3p, hsa-miR-6749-3p, hsa-miR-1-3p, hsa-miR-4287, hsa-miR-6736-3p, hsa-miR-181a-5p, hsa-miR-4656, hsa-miR-410-3p, hsa-miR-4789-5p, hsa-miR-6875-3p, hsa-miR-548p, hsa-miR-548g-5p,
hsa-miR-181d-5p, hsa-miR-6794-5p, hsa-miR-6777-5p, hsa-miR-1247-5p, hsa-miR-124-3p, hsa-miR-15b-5p, hsa-miR-744-5p, hsa-miR-7106-5p, hsa-miR-3619-5p, hsa-miR-8089, hsa-miR-542-5p, hsa-miR-5088-3p, hsa-miR-5002-5p, hsa-miR-3919, hsa-miR-335-5p, hsa-miR-4691-5p, hsa-miR-6867-3p, hsa-miR-4723-3p, hsa-miR-7-5p, hsa-miR-1245a, hsa-miR-8079, hsa-miR-6826-3p, hsa-miR-188-5p, hsa-miR-548f-5p, hsa-miR-1343-5p,
hsa-miR-329-3p, hsa-miR-335-3p, hsa-miR-1225-3p, hsa-miR-877-3p, hsa-miR-761, hsa-miR-7111-5p, hsa-miR-506-3p, hsa-miR-4693-3p, hsa-miR-3943, hsa-miR-5698, hsa-miR-362-3p, hsa-miR-1909-3p, hsa-miR-185-3p, hsa-miR-6769b-3p, hsa-miR-3671, hsa-miR-212-5p, hsa-miR-659-3p, hsa-miR-4330, hsa-miR-4791, hsa-miR-3201, hsa-miR-19b-3p, hsa-miR-6838-5p, hsa-miR-15a-5p, hsa-miR-155-5p, hsa-miR-6777-3p,
hsa-miR-7156-3p, hsa-miR-3942-3p, hsa-miR-4262, hsa-miR-651-3p, hsa-miR-3620-3p, hsa-miR-382-5p, hsa-miR-4660, hsa-miR-5010-3p, hsa-miR-4436b-5p, hsa-miR-1301-3p
